midbrain
Homo sapiens, Harmonizome dataset TISSUES Experimental Tissue Protein Expression Evidence Scores

The middle of the three primary divisions of the developing vertebrate brain or the corresponding part of the adult brain. (BRENDA Tissue and Enzyme Source Ontology, BTO_0000138)

Set type: tissue
Association: protein-tissue associations by integrating evidence from experimental studies
Measurement: association by data aggregation

Genes (60):
ALDOC, RPS11, RPS13, EEF2, RETSAT, RPL41, CLU, NME7, NUP210L, RPLP1, GFAP, CHGB, RPL27A, SNAP25, RPS16, RPS15, TPT1, CNP, RPL27, USP48, TTR, HSPA8, RPS27A, STXBP1, ZIC1,
TMSB4XP8, ZBTB18, EIF4A2, RPS18, COXFA4, RPL30, PEBP1, SNX32, COX6A1, TMSB4X, RPS29, RPS28, RPS23, RPS24, RPL37A, YWHAE, TUBA1A, BEX3, CALM1, MBP, RPL8, RPL32, RPL34, RPL39, PLP1,
DPYSL2, RPL37, CCNI, UBC, UBB, ATP5F1A, RACK1, ITM2B, RPL9, CALM2
